# antibodies

Organism: Homo sapiens
Source: Harmonizome dataset GeneRIF Biological Term Annotations
Set type: biological term
Association: gene-biological term associations from literature-supported statements describing functions of genes
Measurement: association by literature curation

An antibody function (or antigen binding function) is an infection-fighting protein molecule in blood or secretory fluids that tags, neutralizes, and helps destroy pathogenic microorganisms such as bacteria, viruses and toxins. (Experimental Factor Ontology, EFO_0000264)

Genes (547):
KRT1, MMP14, EPCAM, CDK1, IL6, SCARB1, SLC26A4, NRP1, IFNGR1, KLK3, PROS1, MAPK14, HLA-B, FCER2, COL5A2, SIGLEC8, DLAT, CA2, CCN3, MYH9, BCL6, PRG4, PPP1R14C, GEMIN2, INS,
IFIH1, MUC1, HLA-DRB3, CENPA, DPP6, KPNB1, GAD2, ITGA1, TNF, MET, COL5A1, FCGRT, NFKB1, CXCL2, ALPP, PDPN, GP6, PECAM1, IL1B, PRNP, CD55, ANXA5, FCGR1A, CD14, ITGB1,
TNFRSF8, ITGAL, FCAR, TGFB1, SLC30A8, NFASC, ITGA2B, AIRE, XBP1, PSME1, HSPA4, PDGFRB, NEFL, LIF, MS4A1, MERTK, F3, ELN, PHGDH, NOVA1, LYVE1, ZAP70, LRP4, CD81, ITGA2,
CNTNAP2, CDKN2A, PRTN3, CST1, ITPR2, ABCB1, HMCN1, C3AR1, CD8A, PROX1, TLR3, TNFSF4, NEFH, IL21, GPRC5D, H2AX, TFR2, COL17A1, ACHE, TTR, C4B, PIK3CA, IL17F, TLR6, PTPRJ,
KDR, ALB, KCNJ10, VTN, CSF3R, CTLA4, FCN3, AGER, CCDC62, STAT4, PCSK9, GAD1, IFNW1, CASR, TH, TPI1, NTRK1, IFRD1, ATP5F1A, CR1, RARA, C4A, LAMP1, MBP, APOB,
CCR5, ASPH, SLC5A5, TARDBP, APP, PRLR, SLC34A2, TNFRSF10B, GNRH1, AHSG, TTN, RAB6A, LY96, TLR7, RASSF1, TP63, FN1, FAS, FGF2, TIA1, PRL, BCL2, UCN2, PIWIL1, AKT1,
NEIL1, LAMC1, ROR1, FCGR3A, OPN1MW2, SERPINA1, YBX1, GHR, CD1E, REPS1, PLAU, HGS, GSTM1, HLA-C, CHRM1, HLA-DQA1, PROCR, RPLP0, TNFRSF11B, CD248, CHRNA5, PHF3, DEFB1, IL10RB, HSPA5,
CKAP4, MBL2, ATG16L1, HCN4, ART4, CD40LG, BSG, CBX5, CLEC4M, HIF1A, TERT, MMP2, IGF2, EXOSC10, CASP8, MYD88, CDH5, FASLG, TIGD3, CD4, ITGB3, IL2RA, TOP1, TIMP2, INSR,
IRAK4, CXCR4, S1PR1, CDAN1, SCGB1D2, KMT2A, NOTCH1, HLA-E, ITPR3, TGM6, SNRPD3, SPN, CRYAB, CFTR, MAG, MUC5AC, SNRNP35, HSPD1, CCK, KLRC2, ATP6V1E1, CFH, PABPC1, SOST, ERBB2,
CTSD, PRKN, PA2G4, TGM3, PLA2R1, KDM5D, PLA2G6, APOH, IGHA1, TNFRSF1A, TNFRSF9, IFNG, AHNAK, C1QA, NFATC2, PTPRC, CTAG1B, EREG, IL12B, NOD2, EPO, HSPA8, WNT2B, NECTIN1, HMGA2,
OLFM4, SOD1, RPS6, STAM, TLR8, LGALS9, ANO1, UNC93B1, CA3, GSTT1, IFNL3, PHF20, IGKV3-20, DBT, DSG3, PLA2G2A, CD79A, CFAP36, LCN2, SOX11, LDLR, HSP90B1, CDX2, BRAF, PTPRN,
BAX, PTGS2, ABCC1, SCG2, GNRHR, TNNI3, LGALS3, PF4, IGF1R, PIGF, CD28, ROCK1, MMP9, FCN2, MAGEC1, DST, MUSK, PLVAP, TGM1, HAS1, TNFSF13B, MYC, PRDX4, HLA-A, GPR50,
TG, MR1P1, SERPINE1, CDH1, SLC67A1-AS, FOLH1, SERPING1, MAPK3, CD200, LGI1, ACE, KRAS, SSB, HLA-DPB1, TMPRSS2, TNFSF11, ATP6V1E2, CRP, DES, VCAM1, CD274, TNFSF12, CD79B, F5, SELP,
LAMP2, CSF2RA, VWF, MAPT, CD19, DRD2, ACTL7A, SNRNP70, RHO, CARD8, TRIM21, ANXA2, CST2, SELL, PDHX, AURKA, NUP210, HMGB1, PDCD1, CDCP1, TNFSF10, SPI1, PFN1, HMOX1, LILRB1,
NEWENTRY, BRCA1, TIMP1, CST3, PLAT, CD1A, MME, SLC17A6, PGC, BTN3A1, IL20RA, CFB, CHGB, HERPUD1, HGF, ROPN1, WNT2, TSHR, CACNA1A, B3GAT1, CXCL12, ADAMTS13, VIM, CHRNA7, ANGPT2,
CGB3, PDGFRA, TPO, AICDA, TSPAN1, F2, ADIPOQ, DSG1, TNFRSF10A, PTPN22, CRYGD, IGHE, PADI4, HLA-DRB1, MCHR1, SLC17A7, CA9, MOG, DRD3, NOS2, ITGAM, FLT1, CD34, REG1A, CFHR1,
HTT, SIGLEC1, MCAM, CD207, NKX2-1, LOX, HLA-DQB1, TRIM33, TGM2, MAPK8, EIF2S1, DEFA1, GCK, IGF1, CLEC1B, ITGA5, SSTR5, PLG, ITGA4, IL10, VKORC1, ENO1, IGLON5, FCGR2B, PROC,
SLC18A2, CD44, NLRP3, ITGAV, HLA-DRB6, FCGR2A, IGHV1-69, IFNA1, KCNJ11, COL4A3, IL17A, CPB2, DKK1, CDR2, TP53, CD40, CHRNA4, PSCA, PLAUR, DSG2, LRRK2, ALK, TLR4, HAVCR2, B2M,
ROCK2, PARP1, XDH, LTF, TNFRSF1B, CYP2D6, CHGA, TAC1, IL26, CXADR, SOX1, DRD4, MX1, CYBB, RPS21, RHD, MKI67, MORC3, EGFR, KIR3DL1, EPOR, RETN, MAPK1, PRDX3, ITGB2,
TLR2, IAPP, SLC44A2, SLC32A1, PTHLH, APOE, PRKCQ, HLA-G, MTM1, FBN1, KLHL7, IL25, MLLT3, ERCC1, CD82, ST14, PIGR, AQP4, LILRB3, CCN2, CCL17, SIM2, CDH2, SNCA, CEP152,
C1QC, GRN, VEGFA, SCG3, F7, ITGA6, ANXA4, STAT3, HMGB2, VSTM1, ERBB3, VIP, ICAM1, MSH2, CLDN1, EGR1, OPN1LW, AGTR1, GRIN1, IL4, ITPR1, PSIP1, CRLS1, MPO, TNFSF13,
ARG1, ACP1, LHCGR, FMR1, KIT, F8, SELPLG, IL23A, CD163, RIPK1, IRF3, HNRNPK, KLRK1, CXCL8, CYBA, MUC2, IGH, CD209, C3, MICA, SWAP70, OPN1SW
